Gene list: decreased susceptibility to experimental autoimmune encephalomyelitis
Species: Mus musculus (genes given as human orthologs)
Database: Harmonizome dataset MPO Gene-Phenotype Associations
Description: reduced likelihood that an organism will develop disease symptoms similar to human multiple sclerosis upon induction with antigens to Myelin Basic Protein (MBP), Proteolipid Protein (PLP), and/or Myelin Oligodendrocyte glycoprotein (MOG) (Mammalian Phenotype Ontology, MP_0004800)
Link: http://www.informatics.jax.org/searches/Phat.cgi?id=MP:0004800
Set type: phenotype
Association: gene-phenotype associations from phenotyping studies of knockout mice
Measurement: association by various assays depending on phenotype

Genes (62):
ARID5A, BATF, BCL2L1, BTK, C3AR1, CCL13, CCR1, CCR2, CCR6, CCR8, CD28, CD44, CD5, CD74, CIITA, CLEC4D, CLEC4E, CRH, CSF2, DUSP10, EPHB6, FCER1G, FCGR2A, GHRH, GHRHR,
HLA-DMA, HLA-DQB1, HLA-E, HRH3, IL13, IL17A, IL17C, IL17F, IL17RC, IL21, IL23A, IL23R, IRAK1, IRF1, ITGAX, LTA, MAP4K3, MMP9, MOG, MYD88, NINJ1, NLRP10, PDCD4, PLA2G4A, PRKCQ,
REL, RFTN1, SHCBP1, SKAP2, SPN, STK17B, TBX21, TLR9, TNF, TNFRSF1A, TNFSF15, TYROBP
